# ALZHEIMERS DISEASE IN HYPERTENSION-NEG INDIVIDUALS

Organism: Homo sapiens
Source: Enrichr library GWAS Catalog 2025
Set type: genes mapped to variants associated with a trait
Resource: https://www.ebi.ac.uk/gwas

Genes (9):
BCAM APOE ATP5PF APOC1 LINGO2 CATSPERB CHST1 NECTIN2 TOMM40
